# EPINEPHRINE BITARTRATE

Organism: Homo sapiens
Source: DGIdb

Targets (17):
- ADRA2C (adrenoceptor alpha 2C): agonist; ChEMBL
- ADRB2 (adrenoceptor beta 2): agonist; ChEMBL, DTC
- ADRA1D (adrenoceptor alpha 1D): agonist; ChEMBL
- BAZ2B (bromodomain adjacent to zinc finger domain 2B): DTC
- ADRA2B (adrenoceptor alpha 2B): agonist; ChEMBL
- HIF1A (hypoxia inducible factor 1 subunit alpha): DTC
- MAPT (microtubule associated protein tau): DTC
- ADRB1 (adrenoceptor beta 1): agonist; ChEMBL
- ADRA2A (adrenoceptor alpha 2A): agonist; ChEMBL
- EHMT2 (euchromatic histone lysine methyltransferase 2): DTC
- ADRA1A (adrenoceptor alpha 1A): agonist; ChEMBL
- ADRA1B (adrenoceptor alpha 1B): agonist; ChEMBL
- ADRB3 (adrenoceptor beta 3): agonist; ChEMBL
- TDP1 (tyrosyl-DNA phosphodiesterase 1): DTC
- MBNL1 (muscleblind like splicing regulator 1): DTC
- HSD17B10 (hydroxysteroid 17-beta dehydrogenase 10): DTC
- KDM4E (lysine demethylase 4E): DTC
